Organism: Homo sapiens
Source: Enrichr library DepMap WG CRISPR Screens Broad CellLines 2019
Set type: genes whose CRISPR knockout reduces the fitness of a cancer cell line
Resource: https://depmap.org/

Genes (346):
PAGR1 TESK1 CSNK2A3 MED24 ZDHHC7 KIF2C FAM20B FZR1 MICOS13 TPM2 FAM219A CRK CARS2 DNAJB1 WASF2 SLC35B2 CUL7 ACD NME6 H3C8 BRD8 PI4KB JUN POLQ TAF3
RPE65 ATP5MC1 MIEN1 RELA EIF5AL1 XRCC1 PRODH2 VPS4A ZNF506 ACTR3 HOXD9 LIMS1 LEMD2 WDTC1 RABL2A SHFL UXS1 DHX29 SLC35C1 ABCB10 WBP1L NFE2L2 SOX15 CENPP FASN
TRAPPC13 MET ZNF24 GLRX3 GTF2H2 RPP25L NFATC2IP CIT PPP1R15A CHRND TGFBRAP1 ARPC2 TAF12 HOMER3 SP3 SQSTM1 MGAT1 DAZAP1 INO80B PKD1 C19orf25 DIPK1A MBNL1 ATP5F1A MT2A
DLG5 PARN HOXD11 DET1 H2BC15 DGCR8 CLCN7 BOLA2 XYLT2 TRMT6 SMG8 CYB5B MGRN1 TSC22D2 GOLGA8R SAP130 SCAF4 USE1 ABT1 NDUFB3 KMT5A OR4N2 SCNM1 CDK4 CCDC6
ABHD17A EMC6 TBC1D28 LARP1 DOT1L TMEM127 LTB4R2 DPH1 TWF1 PKN2 OVCA2 TADA2B UBE2G2 PTDSS1 CDC20B DNMT1 CHTF18 SMARCA5 CEP55 DPH5 TSSK4 CARM1 ARMC6 CPD ANP32E
GPATCH1 LSM10 CNEP1R1 STT3B GTF2I GPC1 B3GAT3 YPEL3 PDCL3 BTF3 CSNK2A1 FOXC2 SEPHS1 NPIPB5 NCOA4 UBE2C KRT17 TNFRSF12A HNRNPA2B1 WWTR1 EXT2 UBE2S FSAF1 SSB RSU1
DPPA5 POLR1G C16orf86 DERL2 PIK3R1 HAPLN2 IFNLR1 GON4L TSSK3 NDUFB7 FDX2 CHD1 BCAN DNAJA1 SREBF2 GABARAP TMED10 DPH2 RAB10 COP1 ELOVL1 NPIPB6 IGSF3 TNS3 PFDN4
TRMT1 SPTSSA UTP6 ELP4 HS6ST1 SAMD4B PIK3CA RHOA F2R MAPKAP1 SNAP29 ATG10 ITGB3 ZNHIT1 TM9SF2 HCRTR1 PRKAR1A CYP4F11 RPL13A HSPA8 DYRK1A KHDRBS1 TMEM143 TAF1A NDUFS3
TPM4 ILK SPMIP3 USP4 NSUN4 SPRING1 GABPB1 SRD5A3 PAXIP1 KMT2B TADA1 MAP2K7 YPEL1 PRKAR2A CSH2 CTU1 LINC02875 PTMA PDS5A OGFOD1 ALDH18A1 GPI PALB2 PIGM EXT1
VPS72 HSD11B1L SLC25A1 ITGB5 SPAG5 MEN1 TAF6L RHEB FURIN CEPT1 UBE4B MRPL24 NPIPA5 CTDNEP1 TRIO KIF18B RAB18 TECR SUCO SP5 LIN54 GPR137 MED16 ACTR5 POLE3
CYFIP1 BRIP1 ASF1B AKR7A3 CCDC137 SEPTIN9 YJEFN3 MYCBP EED ARPC5 LENG1 SET SGPP1 ACLY CS CATSPERD CREB3 SOS1 TRMT61A RAB5C LIN52 SUDS3 C17orf58 TRIP10 ZGRF1
RANBP3 ATP6V0D1 RNASEH2A FIMP1 STK11 GPHRA TUBB4A MPHOSPH6 WDR88 PIGO PIP5K1A ELMO2 CLK2 H2BC18 BAZ1B EXTL3 SLC25A28 MAD2L1BP AAAS ATP5PB GGNBP2 TMEM165 PGAP2 WDR83OS CRAMP1
MBD3L2 LRP1B GIGYF1 CREBBP YWHAZ SP2 BPTF GTF3C3 TAF5L NDUFS1 MED15 BRD2 MSRB1 PRAMEF5 RXRA PDZK1IP1 PCNX3 DDX19B UQCR10 UBFD1 FBXO42 ARMC5 PDCD6IP ACACA H4C12
ENKD1 COG7 KLF7 RANBP1 GAB1 PAPSS1 ADAT3 CMIP ITGAV EAPP PEX1 ELAVL1 TVP23C SUPT20H BICDL2 PIGV SREBF1 C1orf74 FGFR1 CLCC1 DOCK10

Gene list: GaMG
